# pancreas

Organism: Homo sapiens
Source: Harmonizome dataset HPA Tissue Protein Expression Profiles
Set type: tissue
Association: protein-tissue associations by differential expression of protein across tissues
Measurement: protein expression by immunohistochemistry

A large lobulated gland of vertebrates that secretes digestive enzymes and the hormones insulin and glucagon. (BRENDA Tissue and Enzyme Source Ontology, BTO_0000988)

High expression (879):
YRDC, CSF3, REXO1L1P, E2F2, ZFYVE1, UCP1, ABCF2, DHX15, ZBTB22, ZNF16, LY6E, CD200, TSPYL2, SEMA3F, METTL25, HGS, ARSG, CTRL, CEL, INS, TSNARE1, ERP27, INS-IGF2, NKX6-1, CPB1,
GCG, PLA2G1B, CPA2, CPA1, KAZALD1, ELAPOR1, NDST4, ZC3H7B, IAPP, DGCR2, UBR1, SYCN, TGIF2LX, CELA3B, CELA3A, DMRT3, GNMT, EFL1, PNLIP, GTF2H5, PGBD1, CLNK, FBF1, LCN12, GAD2,
CRELD2, DAB2IP, ERO1B, CHCT1, ZDHHC8, PNO1, SPATA4, CTRC, RGMB, DEDD2, EML6, OR2T11, SLC10A7, CCDC116, OR7C2, PTH2R, PTGDR2, FTMT, PDIA2, ADCY6, SH3TC1, MBOAT1, FSTL1, RUSF1, ATF2,
APOBEC2, SCFD1, FRS2, OSBPL10, SPINK1, NPTX2, CTBS, PLCXD3, TBC1D25, ECPAS, PROSER1, SIPA1L1, PTPRN, PTBP2, EFR3B, ARMC8, SETD6, GP2, GCSAM, ZNF320, NKAIN2, RELN, MXRA7, CBS, CA10,
HAUS4, SPATS1, EMC9, PPP1R1A, ANGEL1, SSR1, RBP4, GPR78, RIPK4, NKAPD1, PPP1R15A, LOC100506302, SLC25A16, DNAJC22, PI4KB, VAT1L, SCLY, BMPR1B, SEC23B, TMEM61, PALS2, USP15, BORCS5, ALS2, LGR5,
SLC30A3, ATP6V1B2, GNAO1, DCAF1, ITCH, SCYL1, CXCL13, MUCL1, ARMC5, GPR101, KDM6B, CATSPERD, TDRD12, FANCB, CPD, SCYL3, CADPS, EHBP1, PLSCR4, LRATD1, ALDH1A1, FOXP2, NBEA, TMED7, KLK12,
SARS1, ZNF598, VARS1, TRIM59, NAAA, MCFD2, UBXN10, INPP5B, TMC8, IER5L, CISD2, PRMT2IP, ATP6V1G1, PCK1, MOGS, CRYZ, KLHL23, RTCB, EDIL3, SEC14L5, COG4, TRIM33, LRRC74B, SLC19A3, IL23A,
MSS51, NAGA, PIK3CD-AS1, PDX1, SERPINA1, SPATS2, ARG2, FASLG, HTR5A, PRR22, LMBRD2, PINX1, SHF, ZFPM1, ATP1B4, EDAR, STAMBPL1, PGLS, HTR2C, SLC66A2, RASSF9, PLA2G12A, ZDHHC24, GNL2, NKX2-2,
DNAJC5, CASP12, ADGRG7, ZBTB24, DBT, NELL1, PFKFB3, RAB3D, MALRD1, HS2ST1, PCARE, CDKN2A, COMMD9, DHX35, AARSD1, ATP6V1E1, PPY, MIRLET7BHG, BANF2, PSMA6, CCDC32, SHLD1, NAP1L5, RPL15, ASB8,
MUC3A, RPLP1, TEX56P, QRFPR, ASB9, CLIP2, PLA2G2D, IL1R2, PROX2, KLHL20, CCDC182, LRFN5, ZNF74, PIERCE2, CEP290, ARL5A, ARL5B, TBC1D24, DBNDD1, SEMA7A, CDS2, TMC4, DOCK3, PIMREG, PPP1R13L,
RAB10, STARD13, LRRK2, RAP1GAP, NEURL1, APOL1, PRSS3, IHO1, RPP40, RPLP0, EXD3, ZNF622, PRSS1, MAGEF1, ANAPC1, GNAZ, CBR4, DSCR4, SLC25A35, UBIAD1, NUAK1, IL12RB2, HYLS1, KCNJ5, ASMTL,
CLCN3, MAGEB5, TECPR2, TRIM77, RNASE8, HYOU1, CXCR1, FTH1, TNPO3, NRBF2, CLK1, CAPZA2, DDX3X, DDX3Y, ADRB2, NXT2, TMT1A, GEMIN6, UBE2G2, EFCAB14, ABHD1, YIPF4, PHF24, GOLGA6L2, DCTN2,
MAPRE2, DIABLO, RFX6, KMT2B, PHKA1, PFDN2, ASPHD1, CTIF, SIAH3, UFL1, FKBP11, CYB5D1, WASL, MCPH1, VAMP1, PLPPR1, LGALS2, CRTC1, PDE3A, CORO2B, YWHAQ, SDR42E1, KATNBL1, ING4, BEST2,
LOC101929926, COPE, BORCS6, SV2A, SMIM14, MIR3654, DIAPH1, SELENOK, ARFGAP2, POLI, GUCY1B1, SLITRK4, GSX1, MITD1, TMEM97, FAM231C, STX3, PPP1CC, TESPA1, AKR1A1, RAP1A, PLCD3, MAN1A2, TEX13B, DNAJC19,
TRAF3, PDLIM4, FAM110C, AVL9, HTR1B, ZBED10P, DELE1, RABAC1, LINGO3, NEU1, ART4, S100A7P3, MEIOC, BRINP1, IRAK1BP1, GPD1, AKAP12, LCLAT1, PRDM12, KRTAP15-1, MGAT4A, VKORC1L1, INO80C, WDR12, SUSD4,
ATP8A2, HOGA1, PAK3, SYTL1, MXRA8, CASP5, SIM2, FNDC11, SNRPD1, C5orf52, ARFRP1, LSM3, PRKACB, NDUFAF2, TMEM126A, NLRP9, TXNDC5, RGL2, AP2B1, ATP5F1E, EIPR1, CNTFR, SLC4A10, C8orf44, CRACR2A,
B3GNT5, NPM2, RTN1, GAS1, ATP6V1D, FAM231A, DPM1, LEUTX, MRPL47, NFKBIL1, CCDC92, KIAA0232, STXBP1, FLVCR1, PTPRN2, GRIP1, IER3IP1, ABCC11, SURF2, SND1, TMED7-TICAM2, TICAM2, SLC12A6, FETUB, DLEU7,
MRPL30, RTL10, ALG13, LRRN2, TTR, IARS2, RALBP1, ARPC1A, USP32, PRSS37, MRPL10, GC, ATP10D, USP46, USP12, ITPR2, PRDM9, MFSD8, ZNF736, LOXL3, ZNF79, NDUFA8, CLEC7A, CNIH1, B4GALT4,
SEC63, PCED1B, MARCHF7, DHRSX, MNMIP1, WDR48, ASNS, CCDC42, MYLK4, PRSS40A, PRSS16, SPMIP10, LINC01561, TAC1, CEBPA, RPS10, AGTRAP, RFX7, KREMEN1, DHODH, INSL3, NDUFV2, ECT2L, PRSS53, FLG2,
ZNF564, TSN, WDFY3, DPH6, TPST2, ZNF678, PRSS35, TMBIM6, DOCK6, PRDX2, TMEM196, FICD, PDAP1, ATP11AUN, USE1, SPATA2L, RBPJL, C9orf50, ADPRH, VAC14, TCEANC2, MORN1, AQP8, SKOR2, RRP7A,
TMEM231, DSCAML1, RPS10-NUDT3, YPEL4, PIK3R3, RPL3L, IL27, CAMK1, MIA2, CD99, HACD3, OR6K3, NPS, CES4A, RPL36A, FAM81A, HELZ2, LOC102725475, ZNF329, ATP1A4, KCTD16, UROC1, SYT7, YPEL1, YPEL2,
YPEL3, SST, BBC3, LHFPL7, EPHA1, TARS1, PLXNB2, FGF21, FXN, ASB6, EARS2, PCBP1, LRRC34, SF3B4, MPP1, ZFP14, NDUFA2, ZNF341, GGA3, GDF6, ATP5F1B, LDB2, KLHL18, P2RX4, IDO1,
IGSF21, GRIK3, DENND10, SUB1, SPANXN4, GLCE, EIF3L, GOLGA3, MAPK15, HSFX2, NIT1, DEPDC1B, CFC1, SGSM1, NCSTN, CUL4B, RAB11FIP2, BLTP1, AMPD2, ZC3H11D, KCTD7, SERP2, SERP1, LOC102723386, TIPARP,
ADAMTS4, ZXDB, ZXDA, PRMT6, GPR162, NR3C2, SLC39A3, SYAP1, NOMO1, MRPL23, PPP2R1A, NOXA1, PTK7, COG7, ALG2, RAB39B, QSOX2, ZSWIM1, MYDGF, SCGN, MYO5C, AGPS, PDZK1, GPC4, SHC2,
IGFBP7, EIF5, ARHGAP22, AVEN, SSR3, TSEN54, SCG5, ARID4A, SLC30A9, ALG11, SLC35G2, C10orf67, MTTP, LRWD1, VKORC1, EPHA7, EIF4EBP1, LYNX1, EDARADD, HMGCLL1, FARP1, CYCS, ZMPSTE24, MC4R, EID1,
ACBD3, WFIKKN1, LRRC24, PANK1, PANK3, CHMP5, BORCS8-MEF2B, TRIM47, PPP2R3C, TNFRSF11B, TNFAIP1, ADNP2, RNASEK, SLC4A4, HEBP1, ST6GALNAC6, SMN1, UNC13C, PEX3, KCNK10, NIPSNAP1, MEST, CSPG4, ZDHHC2, EBAG9,
CCL2, PARD3, ZDHHC4, RANBP9, TGFBRAP1, TERF2IP, CLRN3, DUSP10, DHRS7, SLC7A10, TSPAN7, ARFGAP3, C8orf44-SGK3, SGK3, SAR1B, HSPA8, LURAP1, TMED2, CILP2, NDUFA13, COMMD1, INKA1, PRKCZ, WASHC2C, WASHC2A,
SLC25A22, TMTC1, LRRN4, PIH1D1, APOOL, PAXX, ERLEC1, B3GALT5-AS1, SLC4A5, B3GNT9, SYMPK, SSUH2, SLAMF9, ANKRD37, PCNT, IGIP, BBOF1, LACTB2, TMEM38B, SHISA5, COQ10B, HCRT, SYT17, GPAT3, TRIM4,
ZDHHC14, FAR2, ITGB6, PARVA, RPL13, PRKCA, BAIAP2L2, AIMP1, C18orf32, ATP6V1E2, ORAI3, TNFRSF21, ABAT, AFF3, IGF2BP3, NLRP12, ANAPC16, STRADB, ZNF155, OR2M4, ZP2, NEBL, HEG1, VHL, H2AZ2,
ATRX, TBC1D12, SH3BP2, EMX1, APPL1, OBSCN, VNN2, ADGRB3, MOXD1, GRN, CTAGE15, CERK, FLVCR2, CES5A, TRIM17, AKAP8L, CDC42, VAPB, PDZRN3, ZDHHC15, SERPINF1, TMEM38A, SLIT1, BUB1B, RSAD2,
TMX2, RTRAF, NSUN5, TMEM165, IST1, RALGDS, THADA, PTTG1IP, SPMIP3, STXBP3, AGO4, RAB30, SPCS1, PHC1, AP1S1, RAPGEF6, TOM1, SLC7A7, CYB561, EFNA3, HYAL4, C1orf185, KCNV2, EPB41L1, ZBTB20,
JMJD4, MCUB, WDR18, CHPT1, ZNF140, DPF1, ZSWIM2, RHOXF1, FZR1, BBS4, IL17A, YBEY, DXO, BCKDK, TMEM212, SASH3, CHGB, C9orf163, GAA, SAT2, FBXW7, THEM6, CLPS, TDRD1, ZNF519,
ACOT6, NRCAM, MAP3K7CL, SMIM8, LINC01590, MRPL36, GIN1, ZNF461, LTN1, SYP, CDH5, C16orf89, TVP23C, TVP23B, FAM117B, PEX2, THNSL1, XKR7, SLCO2B1, C2CD3, STX5, LRRC4B, RNF128, HIBCH, TTPAL,
EMC8, CPNE3, SLC50A1, LDAH, ABLIM3, LHFPL1, ARHGEF10, ATP6AP1, CPLANE1, NABP2, TSFM, LOC285095, EML5, SLC22A23, NUP58, LLGL2, CAPN10, C17orf75, PRRC1, ENO3, PCDHGA1, RBM45, XPNPEP1, FOXD3, ZBED4,
ATPAF2, ZNF219, TSTD1, ITPRIP, SNRPD3, MAST2, PLEKHA2, AMTN, TMEM255A, KIFC3, HAX1, METTL5, CTAGE9, PFN2, PHGDH, ITGB1, FGFR1OP2, SLC39A2, USP53, IMPA2, BTAF1, CLDN7, ZNF449, PDGFB, ADARB2,
GLB1L3, CADM1, CMYA5, SNX27

Low expression (740):
PKD1L1, RASSF3, POGZ, PTGES2, CDK19, GATAD2B, MROH9, MAP3K10, KANK2, CACNB4, GFI1, SEPTIN14, CSMD2, HIPK2, PSTK, GRIN2C, RABEPK, RECQL, USP34, OXTR, ANKRD6, HTRA3, TNFSF15, ERBB4, PDE6D,
ALKBH2, EGR3, PCDHB8, TRIM69, SOX4, ZNF474, SPART, PSMC3, TOGARAM2, SAMD15, ASCL3, PDZK1IP1, CGREF1, DENND2C, RP9, CHIT1, ZRANB1, ALPK1, LRCH3, SERGEF, NAB2, PLPP3, KIAA0319, SH2B3, DIP2C,
SLFN5, RPUSD4, OIT3, KAZN, ALDH4A1, LTBP4, CIT, DTX3L, STRN, RAB32, FMN1, NT5C3B, FBXL14, KAT5, LINS1, CCN2, SP3, EME1, ATP6AP1L, KIAA1191, MAML3, NDOR1, CHRNA7, COG5, G3BP1,
SFSWAP, NAA15, NAA60, SENP8, ZFP92, QSER1, STK38L, PCNX2, MST1, HASPIN, ERAP2, P4HA3, CORO1C, WDR1, MEGF11, CNTD1, SPRY1, OFCC1, CHMP7, PHACTR4, PRXL2A, EPHB2, RFK, AGPAT5, STAT6,
RNF14, ZNF234, HDDC2, TUT7, PLXDC1, TMPRSS11B, AFF4, INTS10, FHDC1, PXMP4, DCXR, TPR, RAB28, RBM7, MRPS7, RHOT2, ADAM7, NPEPL1, PHLDB3, GRIN2D, MED1, TADA1, BTBD1, NLRP2, MIR637,
ACTN2, NOVA1, CBX3, IL1A, SRSF4, SUSD2, THRA, FCRL3, AGRN, AASDH, TCTA, MBD3, BAZ1A, ATP11B, GRAMD2A, FAM110D, ABCA1, GRIK1, POLD3, PDE7B, EDRF1, STEAP1, CLOCK, KBTBD2, H1-1,
LCN8, ZNF184, UGT1A6, ZBTB4, CCDC184, PLP2, SMARCD1, LRRD1, TMEM41B, FBXO45, ZNF837, ZNF426, ACAT2, HPS1, ASTN2, CFAP61, MIS18BP1, ZNF267, UXT, STAT5B, KRR1, FRRS1, PRMT1, JHY, IPO8,
ATF7IP2, CNNM1, CTPS1, PLSCR5, EHBP1L1, MAN2C1, DPF2, GLDN, C4BPB, LSM7, ZNF419, PLA2G4A, GATD3, SPOPL, CYB5B, DBX1, FHL2, SMIM29, CEP104, PPP1R9A, ITGB4, CXCL11, PSMG3, AK1, CEP20,
CPN2, SEMA3A, CNST, EMILIN3, PDLIM1, NLRP1, SNAP47, TRADD, KCTD13, CRX, CD164, YLPM1, LOC101927144, DNAAF6, FOSB, HK1, TACC2, DLEC1, DPYSL4, MARS2, CDK18, KCNJ13, TRIR, PIK3C2A, FOXQ1,
BARD1, APOE, ABCG8, MACF1, VAV3, OCSTAMP, P2RY10, SUN2, PML, PPP2R5D, EDN1, CTSC, SVOPL, TFPT, PGS1, SKIL, ULK4, ZNF668, CIB4, PRXL2B, CDCA2, TPRN, AGRP, FUZ, IGDCC4,
CES2, CEP350, HOXA4, TCF12, WDR91, FER, SLC9A9, ZNF532, PITPNC1, PP12613, LOC101928168, ZNF577, AP4B1, GBP5, DUSP22, SH3BP1, SREBF2, LYLDT1, TIMELESS, PHKA2, GCNT2, VPS26A, ZNF584, TMEM164, TRIM8,
CHIA, NAA10, PLCH1, TMEM150A, ZFP30, CCDC102B, YAP1, CDC50A, WDR47, CFAP299, PRKD2, AXIN1, ELAC2, ARL6IP6, TMPRSS7, P2RX2, MAS1L, LONP2, MBNL1, PYDC2, RRP36, ITGA7, EPS15L1, CLK2, CXCL14,
FDFT1, OR5T3, SOX2, MIER1, DCAF13, GPR160, WDR62, EPB41L4B, PLCG2, GPR173, IPPK, TRIM52, CWF19L2, FAR1, ATP2B2, MRPL14, TBX18, DNAJC27, TIMP2, ZSCAN9, PLPPR3, LSMEM1, KLHL31, SLC11A1, PARP2,
OSM, HERC3, LPIN1, TMEM62, ZNF667, ZNF687, CYREN, NPRL3, SLC6A7, UBE2U, SMYD3, KIF9, TTC31, PRPS1, SLBP, ZNF546, RASGRP4, DUSP16, ZNF268, FASTKD5, SHOC2, GPC1, RBM18, FAM180A, DDX47,
TNFRSF10B, PPIP5K2, FAM89A, CSDE1, YAE1, RAB6B, NSMCE4A, HLA-E, PDSS1, CCDC140, SLC25A1, HKDC1, DDX19A, FOXN1, UGT8, SNX18, REEP5, P4HA1, MSH6, TNIP3, DAAM1, MRPL37, MTBP, MGME1, HNRNPR,
HLA-DQA2, PRTG, CARM1, CDH4, ELOVL5, CIP2A, KDM7A, POLR1F, ERRFI1, YWHAZ, METTL27, KDM1A, KRTAP27-1, EIF4EBP2, TNK1, ERMAP, FAXDC2, GMNC, SPICE1, KIAA0319L, MAFF, TPGS2, GJA1, CDC42SE1, ATPAF1,
SVBP, INTU, ZBTB45, SLC16A3, SLC6A15, IRF7, TTC1, DDX39A, RAD23A, PTAFR, STK17B, NPY5R, WHAMM, TRAF6, SMYD4, NFRKB, CAPN12, CDC25B, CDKL4, TMEM156, SACK1B, LINC01558, NYNRIN, MRTFA, ASB15,
LPCAT4, DUOXA1, NUP62CL, ZBTB48, SOCS4, TFB2M, RBBP6, MMP3, SUSD3, KIF18A, ERI1, CPSF3, KLHDC8A, PDE1C, DUS4L, PCDH8, NUDT21, FBXO27, MKRN3, HECW1, FXYD3, MMP16, ABL2, TECR, PALMD,
COA7, POLR3GL, PUS3, PRR16, SIX2, ACBD5, ZFHX3, LOC102723702, ELK1, CDK4, CISH, RELB, FAM219A, MARCHF8, TET2, ARHGEF39, BRD9, C3orf62, ERC1, ARHGAP20, TACC3, RIPPLY3, SUPT7L, AOPEP, GIMAP5,
ZNF655, NID2, GSG1L, CCDC34, SAMSN1, ZNF554, NPAS2, KCNJ2, CDON, APLNR, SH2D3A, GSDMB, ZCWPW2, IL4I1, PARG, NASP, ZMAT2, IL18RAP, AHSA2P, MSL3, C1orf216, TGDS, ALAS1, ANKHD1, ANKHD1-EIF4EBP3,
NOX4, LOC101930059, NMI, WFIKKN2, LRP12, DERL3, MRPL50, PDE8B, IFIT3, ZNF512B, GALNT6, CCT3, PROZ, FOXN3, CERS6, SLC16A1, DCAF4, DST, VSTM2L, MTRF1L, VASH2, SIRPB2, RGS14, MKX, CENPM,
SPIC, HSPA1B, GFOD1, CXorf38, NAGPA, MIDN, MBD1, CFAP221, ACOD1, ESRP1, SPEG, POLE3, MLF1, OAS2, SS18, TFB1M, C18orf54, SLC33A1, TBC1D21, TRUB1, AGPAT2, DNAJC24, HNMT, TMEM47, IFNG,
LOC100507670, CSF1R, IL11RA, ZNF749, ARHGAP31, CALHM5, EEIG2, ZNF783, HCFC1, SPIDR, CEBPB, TMEM177, UXS1, XKRX, RPP30, SLC43A3, TBC1D2, MIDEAS, RIPOR3, ABRACL, NR1I3, PPP1R3C, ITM2A, ASB7, SRPK2,
KLF3, RAC3, MAN2A1, TSPAN4, CEACAM19, KCNJ12, NECAP2, PHTF2, KCNE3, DPH2, NR2C2AP, REST, PCDHGB3, MICOS13, FAM186B, AZI2, TMEM260, GSTM2, WEE2, HCAR2, HCAR3, CFAP157, ACER2, H1-5, STOML3,
DENND5B, EPHA3, ZNF75A, SEMA4C, TNFSF4, ST6GALNAC1, CCAR2, LOC100652824, GUCY1A1, EHMT2, NKAIN4, SYPL2, ZNF160, NDEL1, PDK4, ETV3, ATP13A3, SFXN4, EMSY, GABARAPL1, ESPNL, SPATA6L, GRTP1, C2orf66, ZNF286B,
PLXNB1, ZNF766, AXIN2, LONRF1, YJU2, SGTA, ATXN1, SCARA5, MRPS5, VN1R4, REXO1, USP1, NCAPG2, IL1RAP, ZC3H3, FOSL2, ANAPC11, ZNF185, SH2D1B, NQO1, IRAK2, LOC100996919, MOGAT3, C14orf119, MGC39545,
TMEM233, PRRT3, LRRC37B, TNIK, BPIFB3, REX1BD, DNAJA2, GPR176, PPP1R27, RBM23, ATAD2, LOC100507855, CNNM4, SLC30A1, MYNN, SPATA17, ZNF610, GTF2B, CMTM1, B4GALNT4, SULF1, HSPA6, BNIP2, NT5C2, NDRG2,
RDH14, YARS2, CCDC178, AURKB, GALNT16, IL36R, CPED1, CD300E, CABCOCO1, ST3GAL6, POU2AF2, ZFYVE27, CALU, AP3M2, TEDC1, SPTBN4, MOSPD3, RRP1B, LCORL, SUPT4H1, EPCIP, ZFP3, TMEM225, CCDC85C, RASA2,
RANGRF, SLC47A1, PPP3CA, CCKAR, PEAR1, CDKN3, FSTL3, CEACAM4, SWAP70, MEN1, ITSN1, MIA, NDUFC1, MAB21L4, DMAP1, ACAD8, BTN3A1, RSL1D1, PNPLA1, GSTK1, SHISAL2A, KPNA5, ABRA, SLITRK2, ZNF682,
PRICKLE2, ITPRID1, NQO2, HLA-B, BAIAP2, SUMO2, GPC3, UBE2E3, UBE2E1, ZC3H6, SV2B, CRIP3, TSPAN12, FLACC1, BOLA3
